Organism: Drosophila melanogaster
Source: Gene Ontology annotations
Aspect: molecular function
Evidence codes: IBA biological aspect of ancestor; IDA direct assay; IEA electronic annotation; IMP mutant phenotype; NAS non-traceable author statement

Genes annotated directly (8):
- Dcr-2 (Dicer-2): enables, IEA
- RNaseZ (Ribonuclease Z): enables, IMP PMID:14715923
- aub (aubergine): enables, IDA PMID:17322028; NAS (has input FB:FBgn0003523; part of piRNA-mediated gene silencing by mRNA destabilization) PMID:39772737; IEA
- zuc (zucchini): enables, IDA PMID:23064230; IMP (part of primary piRNA processing) PMID:27851737; IBA
- AGO3 (Argonaute 3): enables, IDA (part of secondary piRNA processing) PMID:17322028; NAS (has input FB:FBgn0003523; part of piRNA-mediated gene silencing by mRNA destabilization) PMID:39772737; IEA
- AGO1 (Argonaute-1): enables, IDA (part of miRNA-mediated gene silencing by mRNA destabilization) PMID:16287716; IDA PMID:17322028; IDA PMID:41559052
- AGO2 (Argonaute 2): enables, IDA (part of siRNA-mediated gene silencing by mRNA destabilization) PMID:16287716
- Dcr-1 (Dicer-1): enables, IEA

Further genes annotated to more specific terms (10):
- Rpp14a (Ribonuclease P/MRP subunit p14 a)
- drosha (drosha)
- ldbr (lariat debranching enzyme)
- Fen1 (Flap endonuclease 1)
- mldr (mulder)
- Pop1 (POP1 ribonuclease P/MRP subunit)
- rnh1 (ribonuclease H1)
- RNaseP:RNA (Ribonuclease P RNA)
- Rpp14b (Ribonuclease P/MRP subunit p14 b)
- CG13690 (uncharacterized protein)

GO term: RNA endonuclease activity producing 5'-phosphomonoesters, hydrolytic mechanism
Catalysis of the hydrolysis of ester linkages within ribonucleic acids by creating internal breaks to yield 5'-phosphomonoesters.
Identifier: GO:0016891
Synonyms: endoribonuclease activity, producing 5'-phosphomonoesters
Parent terms: is a RNA endonuclease activity; is a hydrolase activity, acting on ester bonds
Child terms with annotated genes: RNA-DNA hybrid ribonuclease activity (3); ribonuclease III activity (3); ribonuclease P activity (5); RNA lariat debranching enzyme activity (1); 3'-tRNA processing endoribonuclease activity (1); endoribonuclease activity, cleaving siRNA-paired mRNA (1); endoribonuclease activity, cleaving miRNA-paired mRNA (1)
